Organism: Rattus norvegicus
Source: miEAA, miRWalk GO mature

microRNAs (1):
- rno-miR-338-3p

microRNA set: GO0004620 phospholipase activity
